Organism: Mus musculus
Source: Gene Ontology annotations
Aspect: biological process
Evidence codes: IBA biological aspect of ancestor; IEA electronic annotation; IMP mutant phenotype; ISO sequence orthology; ISS sequence or structural similarity

Genes annotated directly (9):
- Dapk2 (death-associated protein kinase 2): involved in, IMP PMID:24163421
- Jagn1 (jagunal vesicle mediated transporter 1): involved in, IMP PMID:25129145
- Gp2 (glycoprotein 2 zymogen granule membrane): involved in, IBA
- Wdr1 (WD repeat domain 1): involved in, IMP PMID:17515402
- Emp2 (epithelial membrane protein 2): involved in, IMP PMID:31550239
- Fam3d (FAM3 metabolism regulating signaling molecule D): acts upstream of or within, IMP PMID:29853563
- Mcoln2 (mucolipin 2): acts upstream of or within, IMP PMID:26432893
- Irak4 (interleukin-1 receptor-associated kinase 4): involved in, ISS; IEA; ISO
- Umod (uromodulin): involved in, IBA; IEA; ISO

Genes annotated directly: involved in, ISO (5):
Cd177, Itgb2, Itgb2l, Lypd10, Lypd11

Further genes annotated to more specific terms (59):
- Bsg (basigin)
- C5ar1 (complement component 5a receptor 1)
- Ccl2 (C-C motif chemokine ligand 2)
- Ccl27a (C-C motif chemokine ligand 27A)
- Ccl28 (C-C motif chemokine ligand 28)
- Ccl3 (C-C motif chemokine ligand 3)
- Cklf (chemokine-like factor)
- Csf3r (colony stimulating factor 3 receptor)
- Cx3cl1 (C-X3-C motif chemokine ligand 1)
- Cxadr (coxsackie virus and adenovirus receptor)
- Cxcl1 (C-X-C motif chemokine ligand 1)
- Cxcl10 (C-X-C motif chemokine ligand 10)
- Cxcl13 (C-X-C motif chemokine ligand 13)
- Cxcl15 (C-X-C motif chemokine ligand 15)
- Cxcl17 (C-X-C motif chemokine ligand 17)
- Cxcl2 (C-X-C motif chemokine ligand 2)
- Cxcl3 (C-X-C motif chemokine ligand 3)
- Cxcl5 (C-X-C motif chemokine ligand 5)
- Cxcl9 (C-X-C motif chemokine ligand 9)
- Cxcr1 (C-X-C motif chemokine receptor 1)
- Cxcr2 (C-X-C motif chemokine receptor 2)
- Dpep1 (dipeptidase 1)
- Edn2 (endothelin 2)
- Edn3 (endothelin 3)
- Fcer1g (Fc receptor, IgE, high affinity I, gamma polypeptide)
- Fcgr3 (Fc receptor, IgG, low affinity III)
- Gbf1 (golgi-specific brefeldin A-resistance factor 1)
- Gm5849 (predicted gene 5849)
- Gpr35 (G protein-coupled receptor 35)
- Ifng (interferon gamma)
- Il17b (interleukin 17B)
- Il1b (interleukin 1 beta)
- Itga1 (integrin alpha 1)
- Itga9 (integrin alpha 9)
- Itgam (integrin alpha M)
- Jaml (junction adhesion molecule like)
- Lgals3 (lectin, galactose binding, soluble 3)
- Pde4b (phosphodiesterase 4B, cAMP specific)
- Pde4d (phosphodiesterase 4D, cAMP specific)
- Pecam1 (platelet/endothelial cell adhesion molecule 1)
- Pf4 (platelet factor 4)
- Pik3ca (phosphatidylinositol-4,5-bisphosphate 3-kinase catalytic subunit alpha)
- Pikfyve (phosphoinositide kinase, FYVE type zinc finger containing)
- Ppia (peptidylprolyl isomerase A)
- Ppib (peptidylprolyl isomerase B)
- Prex1 (phosphatidylinositol-3,4,5-trisphosphate-dependent Rac exchange factor 1)
- Prkca (protein kinase C, alpha)
- Prtn3 (proteinase 3)
- S100a8 (S100 calcium binding protein A8 (calgranulin A))
- S100a9 (S100 calcium binding protein A9 (calgranulin B))
- Slc37a4 (solute carrier family 37 (glucose-6-phosphate transporter), member 4)
- Spp1 (secreted phosphoprotein 1)
- Srp54a (signal recognition particle 54A)
- Syk (spleen tyrosine kinase)
- Tgfb2 (transforming growth factor, beta 2)
- Trem1 (triggering receptor expressed on myeloid cells 1)
- Trem3 (triggering receptor expressed on myeloid cells 3)
- Vav1 (vav guanine nucleotide exchange factor 1)
- Vav3 (vav guanine nucleotide exchange factor 3)

GO term: neutrophil migration
The movement of a neutrophil within or between different tissues and organs of the body.
Identifier: GO:1990266
Parent terms: is a granulocyte migration
Child terms with annotated genes: neutrophil chemotaxis (59); neutrophil extravasation (8)
